# positive regulation of SNARE complex assembly

Organism: Mus musculus
Source: Gene Ontology annotations
Aspect: biological process
Evidence codes: ISO sequence orthology

Any process that increases the frequency, rate or extent of assembly of the SNARE complex. The SNARE complex is a protein complex involved in membrane fusion; a stable ternary complex consisting of a four-helix bundle, usually formed from one R-SNARE and three Q-SNAREs with an ionic layer sandwiched between hydrophobic layers.

Genes annotated directly (1):
- Snca (synuclein, alpha): involved in, ISO

Identifier: GO:0035543
Parent terms: is a positive regulation of protein-containing complex assembly; is a positive regulation of vesicle fusion; is a regulation of SNARE complex assembly
Regulates: positively regulates SNARE complex assembly
